Gene set: GOBP_REGULATION_OF_MONOATOMIC_ANION_TRANSPORT
Species: Mus musculus
Database: MSigDB 2026.2.Mm, GO biological process
Description: regulation of monoatomic anion transport
Exact source: GO:0044070

Members (22):
Abcb1a, Abcb1b, Ahcyl1, Atp8b1, Car2, Car7, Clcn2, Gopc, Grk6, Hk1, Mtor, Pdzk1, Prkg2, Ptafr, Rab11b, Slc26a4, Slc26a6, Slc26a9, Stc1, Tcaf1, Trpa1, Trpv1
